Organism: Xenopus laevis
Source: Alliance of Genome Resources disease annotations
Evidence codes: IEA electronic annotation

Associated genes (11):
- ace.L (angiotensin I converting enzyme L homeolog): marker via orthology, IEA based on ACE (Hsa)
- ace2.L (angiotensin converting enzyme 2 L homeolog): marker via orthology, IEA based on ACE2 (Hsa)
- ace2.S (angiotensin converting enzyme 2 S homeolog): marker via orthology, IEA based on ACE2 (Hsa)
- ada.2.S (adenosine deaminase, gene 2 S homeolog): marker via orthology, IEA based on ADA (Hsa)
- ada.L (adenosine deaminase L homeolog): marker via orthology, IEA based on ADA (Hsa)
- ada.S (adenosine deaminase S homeolog): marker via orthology, IEA based on ADA (Hsa)
- mif.L (macrophage migration inhibitory factor L homeolog): marker via orthology, IEA based on MIF (Hsa)
- mmp2.S (matrix metallopeptidase 2 S homeolog): marker via orthology, IEA based on MMP2 (Hsa)
- mmp9.2.L (matrix metallopeptidase 9 gene 2 L homeolog): marker via orthology, IEA based on MMP9 (Hsa)
- mmp9.2.S (matrix metallopeptidase 9 gene 2 S homeolog): marker via orthology, IEA based on MMP9 (Hsa)
- mmp9.S (matrix metallopeptidase 9 gene 1 S homeolog): marker via orthology, IEA based on MMP9 (Hsa)

Further genes annotated to more specific terms (40):
- serpine1.L (serpin peptidase inhibitor, clade E (nexin, plasminogen activator inhibitor type 1), member 1 L homeolog)
- dicer1.L (dicer 1, ribonuclease III L homeolog)
- mlh1.S (mutL homolog 1 S homeolog)
- foxp3.S (forkhead box P3 S homeolog)
- ezh2.S (enhancer of zeste 2 polycomb repressive complex 2 subunit S homeolog)
- hmox1.S (heme oxygenase 1 S homeolog)
- nf2.L (NF2, moesin-ezrin-radixin like (MERLIN) tumor suppressor L homeolog)
- kdm6a.S (lysine demethylase 6A S homeolog)
- slc7a5.L (solute carrier family 7 member 5 L homeolog)
- ada2.S (adenosine deaminase 2 S homeolog)
- il1b.L (interleukin 1 beta L homeolog)
- chrna7.S (cholinergic receptor, nicotinic alpha 7 S homeolog)
- ccr2.S (chemokine (C-C motif) receptor 2 S homeolog)
- ncoa2.S (nuclear receptor coactivator 2 S homeolog)
- serpine1.S (serpin peptidase inhibitor, clade E (nexin, plasminogen activator inhibitor type 1), member 1 S homeolog)
- hmox1.L (heme oxygenase 1 L homeolog)
- emx2.S (empty spiracles homeobox 2 S homeolog)
- flcn.S (folliculin S homeolog)
- csf3.L (colony stimulating factor 3 L homeolog)
- slc7a5.S (solute carrier family 7 member 5 S homeolog)
- tnc.L (tenascin C L homeolog)
- bap1.L (BRCA1 associated deubiquitinase 1 L homeolog)
- ccr2.L (chemokine (C-C motif) receptor 2 L homeolog)
- smo.S (smoothened, frizzled class receptor S homeolog)
- il1b.S (interleukin 1 beta S homeolog)
- bap1.S (BRCA1 associated deubiquitinase 1 S homeolog)
- kdm6a.L (lysine demethylase 6A L homeolog)
- nf2.S (NF2, moesin-ezrin-radixin like (MERLIN) tumor suppressor S homeolog)
- tnc.S (tenascin C S homeolog)
- csf3.S (colony stimulating factor 3 S homeolog)
- setd2.L (SET domain containing 2 L homeolog)
- emx2.L (empty spiracles homeobox 2 L homeolog)
- dicer1.S (dicer 1, ribonuclease III S homeolog)
- setd2.S (SET domain containing 2 S homeolog)
- ncoa2.L (nuclear receptor coactivator 2 L homeolog)
- ezh2.L (enhancer of zeste 2 polycomb repressive complex 2 subunit L homeolog)
- foxp3.L (forkhead box P3 L homeolog)
- chrna7.L (cholinergic receptor, nicotinic alpha 7 L homeolog)
- ada2.L (adenosine deaminase 2 L homeolog)
- smo.L (smoothened, frizzled class receptor L homeolog)

Disease: pleural disease
A thoracic disease which may involve inflammation of pleura, collection of air within the pleural cavity, abnormal collection of pleural fluid, abnormal growths on the pleura (pleural tumor) and pleural plaques. The main causes of pleural diseases including pleural effusions are congestive heart failure, malignancy, parapneumonic infections and pulmonary embolism.
Identifier: DOID:1532
Synonyms: disorder of pleura; non-neoplastic pleural disease; pleural diseases
Parent terms: is a lower respiratory tract disease
Child terms with annotated genes: pleurisy (4); pleural tuberculosis (16); pneumothorax (3); pleural empyema (2); pulmonary blastoma (2); Pleural Neoplasms (21)
